# Pierpont syndrome ORPHA:487825

Organism: Homo sapiens
Source: Enrichr library Orphanet Augmented 2021
Set type: genes associated with a disease
Resource: http://www.orphadata.org/

Genes (101):
ACAP2, ALG10B, ANGEL2, APPL1, ARFGEF1, ARID2, ARL5A, ATR, ATRX, BDP1, BIRC6, BROX, BRWD1, CCDC171, CEP295, CEP350, CEP44, CEP97, CFAP97, CHD9, CREB1, CTDSPL2, CUL5, DCUN1D1, DDX6,
DMXL1, DNAJB14, ERBIN, ETNK1, FBXL4, FRYL, ICE2, KANSL1L, LCLAT1, LIN7C, LRBA, LTN1, MAN1A2, MED13, MGA, MIB1, MINDY2, MKLN1, MRPL42, NHLRC2, OPA1, PCMTD1, PGGT1B, PHC3, PHIP,
PIAS2, PIK3C2A, PIK3CA, PPIP5K2, PPP1CB, PTAR1, PUS7L, RAB3GAP2, RB1CC1, RC3H2, RIF1, RLIM, RO60, SBNO1, SCAI, SENP6, SHPRH, SMAD2, SNX13, STAG2, TAOK1, TAS2R30, TAS2R64P, TASOR, TBC1D32,
TBL1XR1, TEX9, THAP5, THUMPD1, TMEM106B, TRIP11, TRPM7, UBA6, UBE3A, UBR1, UHMK1, USP33, USP34, VPS13A, VPS13C, ZBTB41, ZBTB44, ZMYM2, ZNF121, ZNF148, ZNF292, ZNF451, ZNF518A, ZNF644, ZNF678,
ZZZ3
